Organism: Homo sapiens
Source: ChEA3 tissue library, heart
Content: genes co-expressed with the factor in samples of this tissue

Co-expressed genes (300):
ZNF107, ZNF43, ZNF254, ZNF678, ZNF268, ZNF708, ZSCAN12, ZNF141, ARID2, ZNF519, ZNF614, ZNF721, MIER3, ZNF426, ZNF644, NUP155, USP6NL, ZNF28, RBM12, ZNF776, ZNF737, ZNF138, ZNF543, LRP6, MIS18BP1,
ZNF681, ZNF714, ZNF85, MPHOSPH9, ANGEL2, XRCC2, ERCC6L2, ICE2, ZNF627, CENPC, TBC1D32, GSTCD, ZNF207, FLVCR1, ZGRF1, ZNF850, ZIK1, ZNF625, ZNF623, ATAD2B, SMAD2, ZNF595, TOPBP1, ZMYM4, ZNF660,
CCNT2, SUV39H2, ZNF480, GEN1, EDRF1, PDS5B, SMARCAD1, ZNF788P, ZNF549, ZNF780A, HAUS6, GPATCH2, MCM9, NRIP1, DENND11, KRABD5, ZNF836, LIN54, ZNF451, UTP20, TMPO, MRPL42, U2SURP, GPATCH2L, FAM227A,
PIK3C3, MAPK8, WDR35, ZNF606, PUS7L, NUP50, NCBP3, JMJD1C, ZBTB8B, NUP153, CNTLN, ESCO2, RLF, ZFP82, INTS2, NUP205, FAM111B, CCDC88A, WRN, REST, ANAPC1, SENP5, CEP152, APAF1, BIRC6,
TIAM2, N4BP2, RBM26, CDKAL1, ZNF195, ZSCAN29, ZFP62, TTF2, CCDC138, SMAD5, FIRRM, TMEM33, ZNF552, THUMPD1, PHLPP2, QSER1, TLK2, AASDH, STXBP4, ZNF557, SETD2, CEP162, CPSF6, MAGI3, GXYLT1,
POFUT3, ESCO1, BRIP1, ZNF134, GABPB1, BTBD7, MCM8, CCDC171, NVL, ZNF430, RAD54L2, LIFR, ARFGEF1, E2F5, ZNF124, RBL1, ZNF35, EIF4B, ZNF649, GMPS, ZNF445, ZMYM1, FAM135A, SLX4IP, PWWP2A,
BMPR1A, RAPGEF6, RANBP2, TBC1D31, CEP192, NSD3, SLC60A2, ZBTB34, CHD8, DHX57, MEX3C, IPO9, ICE1, BDP1, RFX3, ZNF329, ZNF286A, SRFBP1, FUBP1, ZNF587, ZBTB8A, MBTD1, NCAPD3, MSH6, MTPAP,
ZNF616, ZNF548, TAF1B, ZSCAN25, PTPRG, NDC1, MSL2, CRNKL1, ACVR2A, ATF2, ASXL3, TULP4, ZBTB35, PRR14L, SCAF8, POLD3, ZNF92, ZNF594, NCAPG, ZNF525, NUP160, CCDC14, ZBTB1, ZNF33B, ZNF431,
ZFP14, ZNF443, DDX52, SECISBP2, WAPL, DNA2, MIB1, RP11-255H23.2, NIPBL, ZNF462, TPR, HELLS, STRBP, NUDT21, LMBR1, DDX18, SPICE1, CNTRL, TNKS, USP1, CKAP5, MTF2, DMTF1, EXOSC2, RAD54B,
RTKN2, RIMKLB, TPP2, XRCC5, EPC1, TUT4, HELB, DENND4C, ZNF669, NCBP1, DYNC2H1, FANCC, EFHC1, ZNF701, WDFY3, FANCD2, MLH3, DDHD1, ABRAXAS1, SUDS3, CENPK, WDR76, PIK3R4, UBXN7, ZNF460,
TOPORS, ZNF273, RFC3, ZNF14, TTC17, TTI1, ZNF250, IREB2, DDX6, ZNF518B, POLR2D, PAXIP1, DYRK2, LCORL, DMXL2, ATF7IP, ZKSCAN2, SRBD1, CHD6, MMS22L, RP11-382A20.3, CCDC18, PTBP2, RTTN, MAP3K4,
KNOP1, CNOT10, ADGRL2, KIF20B, PLK4, HNRNPR, TP53BP1, HNRNPU, SFPQ, GPALPP1, BAG4, SF3B1, ZNF33A, POMK, SPATA7, MIS12, MED17, SLC38A9, PSPC1, ZKSCAN3, THAP9, CDC7, STIL, GPRASP3, ZNF184

Transcription factor: ZNF551 (zinc finger protein 551)
